Organism: Homo sapiens
Source: Harmonizome dataset HMDB Metabolites of Enzymes
Set type: metabolite
Association: protein-metabolite associations by manual literature curation
Measurement: association by literature curation

Genes (34):
APOA1 APOA4 APOA5 APOB APOC3 APOE CD36 CEL CES1 CETP CPT1A CPT1B CPT2 DGAT1 DGAT2 LIPA LIPC LIPE LIPF LIPG LPL MGLL MOGAT1 MOGAT2 MOGAT3
MTTP P4HB PLB1 PNLIP PNLIPRP1 PNLIPRP2 PNPLA3 PNPLA4 SLC27A1

Gene list: TG(14:0/20:3n6/20:1(11Z))
Link: http://www.hmdb.ca/metabolites/HMDB42612
